Organism: Homo sapiens
Source: KEA3, Cheng.PPI library
Content: binding partners compiled by Cheng and colleagues

Interacting proteins (123):
- ACTN1 (actinin alpha 1)
- ARHGAP26 (Rho GTPase activating protein 26)
- ASAP1 (ArfGAP with SH3 domain, ankyrin repeat and PH domain 1)
- ATG12 (autophagy related 12)
- BBS10 (Bardet-Biedl syndrome 10)
- BCAR1 (BCAR1 scaffold protein, Cas family member)
- BIN1 (bridging integrator 1)
- BMX (BMX non-receptor tyrosine kinase)
- CBL (Cbl proto-oncogene)
- CCNA1 (cyclin A1)
- CCR5 (C-C motif chemokine receptor 5)
- CD47 (CD47 molecule)
- CD79B (CD79b molecule)
- CIB1 (calcium and integrin binding 1)
- CRK (CRK proto-oncogene, adaptor protein)
- CSK (C-terminal Src kinase)
- CSPG4 (chondroitin sulfate proteoglycan 4)
- CXCR4 (C-X-C motif chemokine receptor 4)
- DCC (DCC netrin 1 receptor)
- DDX39A (DExD-box helicase 39A)
- DDX5 (DEAD-box helicase 5)
- DLGAP3 (DLG associated protein 3)
- DNM2 (dynamin 2)
- DOCK1 (dedicator of cytokinesis 1)
- EEF1G (eukaryotic translation elongation factor 1 gamma)
- EFS (embryonal Fyn-associated substrate)
- EGFR (epidermal growth factor receptor)
- ELAVL1 (ELAV like RNA binding protein 1)
- EPHA2 (EPH receptor A2)
- EPHB2 (EPH receptor B2)
- EPS8L2 (EPS8 signaling adaptor L2)
- ERBB2 (erb-b2 receptor tyrosine kinase 2)
- ERBB3 (erb-b2 receptor tyrosine kinase 3)
- EZR (ezrin)
- F13A1 (coagulation factor XIII A chain)
- FGR (FGR proto-oncogene, Src family tyrosine kinase)
- FLT1 (fms related receptor tyrosine kinase 1)
- FLT4 (fms related receptor tyrosine kinase 4)
- FYN (FYN proto-oncogene, Src family tyrosine kinase)
- GAPDH (glyceraldehyde-3-phosphate dehydrogenase)
- GIT1 (GIT ArfGAP 1)
- GP1BB (glycoprotein Ib platelet subunit beta)
- GRB2 (growth factor receptor bound protein 2)
- GRB7 (growth factor receptor bound protein 7)
- GSK3B (glycogen synthase kinase 3 beta)
- GSN (gelsolin)
- GZMB (granzyme B)
- HES1 (hes family bHLH transcription factor 1)
- IGF1R (insulin like growth factor 1 receptor)
- IGHM (immunoglobulin heavy constant mu)
- INSR (insulin receptor)
- IRS1 (insulin receptor substrate 1)
- ITGA4 (integrin subunit alpha 4)
- ITGAV (integrin subunit alpha V)
- ITGB1 (integrin subunit beta 1)
- ITGB2 (integrin subunit beta 2)
- ITGB3 (integrin subunit beta 3)
- ITGB4 (integrin subunit beta 4)
- ITGB5 (integrin subunit beta 5)
- JAK2 (Janus kinase 2)
- KCNMA1 (potassium calcium-activated channel subfamily M alpha 1)
- LCK (LCK proto-oncogene, Src family tyrosine kinase)
- LPXN (leupaxin)
- LYN (LYN proto-oncogene, Src family tyrosine kinase)
- MAPK8IP3 (mitogen-activated protein kinase 8 interacting protein 3)
- MDM2 (MDM2 proto-oncogene)
- MICAL1 (microtubule associated monooxygenase, calponin and LIM domain containing 1)
- NACAD (NAC alpha domain containing)
- NASP (nuclear autoantigenic sperm protein)
- NCK1 (NCK adaptor protein 1)
- NCK2 (NCK adaptor protein 2)
- NEDD8 (NEDD8 ubiquitin like modifier)
- NEDD9 (neural precursor cell expressed, developmentally down-regulated 9)
- NEO1 (neogenin 1)
- PARP1 (poly(ADP-ribose) polymerase 1)
- PDCD6IP (programmed cell death 6 interacting protein)
- PDGFRB (platelet derived growth factor receptor beta)
- PIAS1 (protein inhibitor of activated STAT 1)
- PIK3R1 (phosphoinositide-3-kinase regulatory subunit 1)
- PKD1 (polycystin 1, transient receptor potential channel interacting)
- PLCG1 (phospholipase C gamma 1)
- PPP1CA (protein phosphatase 1 catalytic subunit alpha)
- PPP1CB (protein phosphatase 1 catalytic subunit beta)
- PTEN (phosphatase and tensin homolog)
- PTK2B (protein tyrosine kinase 2 beta)
- PTPN1 (protein tyrosine phosphatase non-receptor type 1)
- PTPN11 (protein tyrosine phosphatase non-receptor type 11)
- PTPN12 (protein tyrosine phosphatase non-receptor type 12)
- PTPRH (protein tyrosine phosphatase receptor type H)
- PTRH2 (peptidyl-tRNA hydrolase 2)
- PXN (paxillin)
- RAC1 (Rac family small GTPase 1)
- RB1CC1 (RB1 inducible coiled-coil 1)
- RET (ret proto-oncogene)
- RHOU (ras homolog family member U)
- RIPK1 (receptor interacting serine/threonine kinase 1)
- ROCK1 (Rho associated coiled-coil containing protein kinase 1)
- SAE1 (SUMO1 activating enzyme subunit 1)
- SCN9A (sodium voltage-gated channel alpha subunit 9)
- SELE (selectin E)
- SH3KBP1 (SH3 domain containing kinase binding protein 1)
- SHC1 (SHC adaptor protein 1)
- SOCS2 (suppressor of cytokine signaling 2)
- SOCS3 (suppressor of cytokine signaling 3)
- SORBS1 (sorbin and SH3 domain containing 1)
- SRC (SRC proto-oncogene, non-receptor tyrosine kinase)
- STAP2 (signal transducing adaptor family member 2)
- STAT1 (signal transducer and activator of transcription 1)
- STAT3 (signal transducer and activator of transcription 3)
- STUB1 (STIP1 homology and U-box containing protein 1)
- SYK (spleen associated tyrosine kinase)
- TGFB1I1 (transforming growth factor beta 1 induced transcript 1)
- TLN1 (talin 1)
- TNFRSF1A (TNF receptor superfamily member 1A)
- TNS3 (tensin 3)
- TP53 (tumor protein p53)
- TRIO (trio Rho guanine nucleotide exchange factor)
- TRIP6 (thyroid hormone receptor interactor 6)
- TSC1 (TSC complex subunit 1)
- TSC2 (TSC complex subunit 2)
- VCL (vinculin)
- YES1 (YES proto-oncogene 1, Src family tyrosine kinase)
- ZNF331 (zinc finger protein 331)

Kinase: PTK2 (protein tyrosine kinase 2)
